MYLK2 (myosin light chain kinase 2)
Homo sapiens, KEA3, ARCHS4.coexp library

Content: genes co-expressed with the kinase across public RNA-seq samples

Co-expressed genes (300):
ASB5, ACO2, SCN4A, MYOZ1, FILIP1, MYOM3, MYH1, JPH1, ASB12, TMEM38A, IDH2, DUSP13B, MYPN, ADSS1, MAMSTR, CALML6, RBM24, UNC45B, CAPN3, SMCO1, RPL3L, PINK1, DES, MYOZ3, CLTCL1,
GPD1L, HRC, PERM1, TTN, GRIP2, MYOM1, MLIP, MYL3, ENO3, CA3, LMOD3, FHL1, SLN, YIPF7, TRDN, SLC25A12, LBX1, DUSP3, CAP2, MYF6, CAVIN4, TRIP10, COQ10A, COX7A1, TBX15,
PYGM, DDIT4L, SCN1B, ART3, P2RX6, KLHL30, PHYH, NEURL1, FABP3, GYS1, AGL, RASA4, IL17D, ACTA1, DNASE1L1, MYOM2, COQ8A, HJV, ANKRD23, MAPK12, MYH2, MYH7B, SEMA6C, TCEA3, PRKG1,
PHKG1, ASB14, MYL11, ATP1A2, MYL2, SPEG, ESRRA, SMTNL2, KLHL40, BIN1, MACROD1, CYB5R1, TRIM7, PACSIN3, RASA4B, CKM, MYBPC2, PPP1R27, GAMT, KIF13A, SHISA4, ACTN2, S100A1, FXYD1, NRAP,
FBXO32, MAST2, ATP1B4, MYOZ2, ATP2A2, MYO18A, PADI2, PGAM2, HSPB6, YBX3, ASB2, DCAF6, NT5C1A, JPH2, MYO18B, ANKRD39, CACNG1, NDUFS1, ABRA, CACNA2D1, DEPTOR, MYLK4, COX6A2, KLHL34, NEB,
PPP3CB, LRRC30, MYBPC1, ABLIM2, LDHD, LMCD1, LRRC39, SH3BGR, TNNT3, SPTB, PHKA1, PROB1, ASB16, PPP1R1A, PFKM, PTP4A3, FSD2, RHOBTB1, TRIM63, PDLIM3, PGM1, HSPB8, NEXN, CKMT2, SRL,
TCAP, SSPN, KLHL31, PRKAG3, EEF1A2, PLCD4, TACC2, MYH7, KCNJ11, STYXL2, DNAJB5, RTN2, CMYA5, SYNPO, NFE2L1, IDI2, LMOD2, USP13, GOT2, PPP1R3C, NNT, ZBTB47, SMTNL1, ACHE, HSPB2,
SYNM, PRKACA, ASB10, KLHL33, FBP2, SMPX, TNNT1, DYRK1B, CTNNA3, RYR1, LDB3, MYADML2, CIMIP2B, ATP2A1, STAC3, CFL2, PDLIM5, ZYG11B, CORO6, NFIX, TNNI1, MYL1, PPP2R3A, PFKFB1, DUSP29,
PLPP7, SYPL2, TMEM52, ASB11, XIRP1, TNNC2, SGCG, VGLL2, CSRP3, SNTA1, UBR3, OGDH, MUSTN1, MSS51, DUSP26, PEBP4, KLHL41, EHBP1L1, CLIC5, FYCO1, PRKAA2, CLCN1, XIRP2, ANK1, KLHL38,
SRPK3, KCNS3, RPL7P3, MB, PKIA, FNDC5, ADPRHL1, CCDC69, SYNPO2L, CAND2, CACNA1S, LRRC14B, CACNG6, NMRK2, PRSS42P, ACTN3, CASTOR2, RAD23A, HHATL, BTBD1, MFN2, DHRS7C, TXLNB, SGCD, FHL3,
OPTN, MYOT, GOT1, TMEM233, LRRC20, ZNF106, OBSCN, SIX1, FBXO40, AGBL1, LRRC2, ALPK3, TPM2, HMCN2, CASQ1, PPP1R3A, PPP1R3B, FITM1, LRRC38, RAPSN, CAV3, SYNPO2, SGCA, UCP3, SMYD1,
HSPB7, SVIL2P, DVL1, TMOD4, STBD1, PGPEP1L, PDK2, TRIM54, RNF123, ASB15, PDE4DIP, SLC25A4, KBTBD13, ANKRD2, SVIL, KBTBD12, NOS1, AK1, TNNC1, TNNI2, APOBEC2, KIF1C, AMPD1, KCNJ12, ART1
